Organism: Homo sapiens
Source: miEAA, miRTarBase mature

microRNAs (45):
- hsa-miR-1228-3p
- hsa-miR-1273h-5p
- hsa-miR-1301-3p
- hsa-miR-137-3p
- hsa-miR-149-3p
- hsa-miR-24-3p
- hsa-miR-25-5p
- hsa-miR-30b-3p
- hsa-miR-30c-1-3p
- hsa-miR-30c-2-3p
- hsa-miR-3122
- hsa-miR-335-5p
- hsa-miR-338-3p
- hsa-miR-342-3p
- hsa-miR-3622b-5p
- hsa-miR-3689a-3p
- hsa-miR-3689b-3p
- hsa-miR-3689c
- hsa-miR-377-5p
- hsa-miR-3913-5p
- hsa-miR-4284
- hsa-miR-4310
- hsa-miR-455-3p
- hsa-miR-4645-5p
- hsa-miR-4668-5p
- hsa-miR-4673
- hsa-miR-4728-5p
- hsa-miR-5047
- hsa-miR-5186
- hsa-miR-548at-5p
- hsa-miR-6086
- hsa-miR-6513-5p
- hsa-miR-6516-5p
- hsa-miR-658
- hsa-miR-6779-5p
- hsa-miR-6780a-5p
- hsa-miR-6785-5p
- hsa-miR-6788-5p
- hsa-miR-6799-5p
- hsa-miR-6883-5p
- hsa-miR-7106-5p
- hsa-miR-7156-3p
- hsa-miR-7157-5p
- hsa-miR-7977
- hsa-miR-887-5p

microRNA set: RFTN2
